3-hydroxyisobutryl-CoA hydrolase deficiency
Xenopus laevis, Alliance of Genome Resources disease annotations

An amino acid metabolic disorder characterized by severely delayed psychomotor development, neurodegeneration, increased lactic acid, and brain lesions in the basal ganglia that has material basis in homozygous or compound heterozygous mutation in the HIBCH gene on chromosome 2q32.

Identifier: DOID:0060949
Synonyms: 3-hydroxyisobutyryl-CoA hydrolase deficiency; Beta-Hydroxyisobutyryl CoA Deacylase Deficiency; HIBCHD; HIBCH Deficiency; Methacrylic Acid Toxicity; Methacrylic Aciduria
Parent terms: is a autosomal recessive disease; is a Multiple Abnormalities; is a amino acid metabolic disorder
Evidence codes: IEA electronic annotation

Associated genes (2):
- hibch.L (3-hydroxyisobutyryl-CoA hydrolase L homeolog): implicated via orthology, IEA based on HIBCH (Hsa)
- hibch.S (3-hydroxyisobutyryl-CoA hydrolase S homeolog): implicated via orthology, IEA based on HIBCH (Hsa)
